Organism: Homo sapiens
Source: miEAA, miRWalk GO mature

microRNAs (38):
- hsa-let-7b-5p
- hsa-let-7c-5p
- hsa-miR-1-3p
- hsa-miR-124-3p
- hsa-miR-128-3p
- hsa-miR-132-3p
- hsa-miR-138-5p
- hsa-miR-181a-5p
- hsa-miR-181b-5p
- hsa-miR-181c-5p
- hsa-miR-192-5p
- hsa-miR-199a-5p
- hsa-miR-19a-3p
- hsa-miR-205-5p
- hsa-miR-212-3p
- hsa-miR-215-5p
- hsa-miR-216a-5p
- hsa-miR-217-5p
- hsa-miR-24-3p
- hsa-miR-26a-5p
- hsa-miR-26b-5p
- hsa-miR-27a-3p
- hsa-miR-30e-3p
- hsa-miR-331-3p
- hsa-miR-335-5p
- hsa-miR-338-5p
- hsa-miR-33a-5p
- hsa-miR-33b-5p
- hsa-miR-34a-5p
- hsa-miR-449a
- hsa-miR-449b-5p
- hsa-miR-545-3p
- hsa-miR-613
- hsa-miR-615-3p
- hsa-miR-616-3p
- hsa-miR-7-5p
- hsa-miR-758-3p
- hsa-miR-9-5p

microRNA set: GO0010875 positive regulation of cholesterol efflux
